Microvascular Angina
Homo sapiens, DisGeNET, all sources

UMLS: C0206064
Class: Disease or Syndrome

Score 0.3 or more (1):
MTHFR

Score below 0.1, mostly text-mined (38):
- CRP (C-reactive protein)
- DAXX (death domain associated protein)
- EDN1 (endothelin 1)
- IL6 (interleukin 6)
- NOS3 (nitric oxide synthase 3)
- SREBF1 (sterol regulatory element binding transcription factor 1)
- TNF (tumor necrosis factor)
- ADRB3 (adrenoceptor beta 3)
- APEX1 (apurinic/apyrimidinic endodeoxyribonuclease 1)
- APOC3 (apolipoprotein C3)
- APOD (apolipoprotein D)
- ATRX (ATRX chromatin remodeler)
- BDKRB1 (bradykinin receptor B1)
- CYP2C19 (cytochrome P450 family 2 subfamily C member 19)
- ACE (angiotensin I converting enzyme)
- DLD (dihydrolipoamide dehydrogenase)
- FANCB (FA complementation group B)
- CBLIF (cobalamin binding intrinsic factor)
- IFNG (interferon gamma)
- IFNGR1 (interferon gamma receptor 1)
- IFNGR2 (interferon gamma receptor 2)
- IL10 (interleukin 10)
- ITGB2 (integrin subunit beta 2)
- LAD1 (ladinin 1)
- LIPC (lipase C, hepatic type)
- CD99 (CD99 molecule (Xg blood group))
- MPI (mannose phosphate isomerase)
- NPY (neuropeptide Y)
- PON1 (paraoxonase 1)
- RAG2 (recombination activating 2)
- VCAM1 (vascular cell adhesion molecule 1)
- CNBP (CCHC-type zinc finger nucleic acid binding protein)
- CARTPT (CART prepropeptide)
- EBP (EBP cholestenol delta-isomerase)
- SGSM3 (small G protein signaling modulator 3)
- CHDH (choline dehydrogenase)
- RETN (resistin)
- NSD1 (nuclear receptor binding SET domain protein 1)
